# regulation of microtubule polymerization

Organism: Danio rerio
Source: Gene Ontology annotations
Aspect: biological process
Evidence codes: IMP mutant phenotype; ISS sequence or structural similarity

Any process that modulates the frequency, rate or extent of microtubule polymerization.

Genes annotated directly (2):
- ift54 (intraflagellar transport 54): acts upstream of or within, IMP PMID:26487268
- camsap1b (calmodulin regulated spectrin associated protein 1b): involved in, ISS

Further genes annotated to more specific terms (5):
clip1a, inpp5jb, slain2, tbcd, zgc:66447

Identifier: GO:0031113
Parent terms: is a regulation of microtubule polymerization or depolymerization; is a regulation of protein polymerization; is a regulation of supramolecular fiber organization
Regulates: regulates microtubule polymerization
Child terms with annotated genes: negative regulation of microtubule polymerization (2); positive regulation of microtubule polymerization (3)
